# thymocyte migration

Organism: Gallus gallus
Source: Gene Ontology annotations
Aspect: biological process
Evidence codes: IEA electronic annotation

The movement of a thymocyte through distinct intrathymic niches (e.g. medulla, cortex), where it receives a unique set of developmental cues required for T-cell development.

Genes annotated directly (1):
- CCL20 (C-C motif chemokine ligand 20): involved in, IEA

Identifier: GO:0072679
Synonyms: thymic lymphocyte migration
Parent terms: is a T cell migration
